# fat pad

Organism: Homo sapiens
Source: Harmonizome dataset TISSUES Curated Tissue Protein Expression Evidence Scores
Set type: tissue
Association: protein-tissue associations by integrating evidence from manual literature curation
Measurement: association by literature curation

An accumulation of adipose tissue (fat cells) enclosed in fibrous tissue. (BRENDA Tissue and Enzyme Source Ontology, BTO_0000444)

Genes (31):
- GNAS (GNAS complex locus)
- ANXA5 (annexin A5)
- PLIN1 (perilipin 1)
- UQCRC1 (ubiquinol-cytochrome c reductase core protein 1)
- SH3GLB2 (SH3 domain containing GRB2 like, endophilin B2)
- DGAT2 (diacylglycerol O-acyltransferase 2)
- PARVA (parvin alpha)
- ATP5F1B (ATP synthase F1 subunit beta)
- TPRA1 (transmembrane protein adipocyte associated 1)
- GNAI1 (G protein subunit alpha i1)
- ACAA2 (acetyl-CoA acyltransferase 2)
- EHD2 (EH domain containing 2)
- PNPLA8 (patatin like domain 8, phospholipase A2)
- ASB14 (ankyrin repeat and SOCS box containing 14)
- CD36 (CD36 molecule (CD36 blood group))
- RSU1 (Ras suppressor protein 1)
- HADHB (hydroxyacyl-CoA dehydrogenase trifunctional multienzyme complex subunit beta)
- ANXA6 (annexin A6)
- ACP1 (acid phosphatase 1)
- ACACA (acetyl-CoA carboxylase alpha)
- RRAS (RAS related)
- SDHA (succinate dehydrogenase complex flavoprotein subunit A)
- C6orf89 (chromosome 6 open reading frame 89)
- CAV1 (caveolin 1)
- HSPD1 (heat shock protein family D (Hsp60) member 1)
- CS (citrate synthase)
- MRAP (melanocortin 2 receptor accessory protein)
- AOC3 (amine oxidase copper containing 3)
- THAP1 (THAP domain containing 1)
- ACAT1 (acetyl-CoA acetyltransferase 1)
- ALDH2 (aldehyde dehydrogenase 2 family member)
